# patterned macular dystrophy 1

Organism: Homo sapiens
Source: Rat Genome Database disease ontology annotations
Evidence codes: IAGP association of genotype and phenotype; ISS sequence or structural similarity

A patterned macular dystrophy characterized by bilateral accumulation of pigmented or yellowish material at the level of the retinal pigment epithelium in lesions that resemble the wings of a butterfly that has material basis in heterozygous mutation in the PRPH2 gene on chromosome 6p21.

Genes annotated directly (1):
- PRPH2 (peripherin 2): IAGP from ClinVar; IAGP from OMIM; IAGP from ClinVar PMID:11139241; 5 more

Identifier: DOID:0060866
Synonyms: butterfly-shaped pigmentary maculary dystrophy 1; MDPT1
Parent terms: is a patterned macular dystrophy
